GO term: microtubule bundle formation
Species: Saccharomyces cerevisiae S288C
Database: Gene Ontology annotations
Description: A process that results in a parallel arrangement of microtubules.
Identifier: GO:0001578
Synonyms: microtubule bundling
Parent terms: is a microtubule cytoskeleton organization
Aspect: biological process
Evidence codes: IDA direct assay

Genes annotated directly (1):
- ASE1 (Ase1p): involved in, IDA PMID:12591913
